Organism: Rattus norvegicus
Source: Rat Genome Database disease ontology annotations
Evidence codes: ISO sequence orthology

Genes annotated directly (3):
- Pik3ca (phosphatidylinositol-4,5-bisphosphate 3-kinase, catalytic subunit alpha): ISO from OMIM; ISO from ClinVar PMID:15016963
- Pik3r1 (phosphoinositide-3-kinase regulatory subunit 1): ISO from ClinVar PMID:19915146
- Rit1 (Ras-like without CAAX 1): ISO from ClinVar PMID:24469055

Disease: Megalencephaly-Capillary Malformation-Polymicrogyria Syndrome
Identifier: DOID:9002647
Synonyms: Macrocephaly-Capillary Malformation; Macrocephaly cutis marmorata telangiectatica congenita; MCAP; MCM; MCMTC; Megalencephaly - Cutis Marmorata Telangiectatica Congenita
Parent terms: is a telangiectasis; is a Macrocephaly; is a Multiple Abnormalities; is a vascular skin disease
